Organism: Homo sapiens
Source: ChEA3 tissue library, lymphatic
Content: genes co-expressed with the factor in samples of this tissue

Co-expressed genes (300):
PARGP1, BMS1P2, FAM238A, MIPEPP3, MRPS31P5, CCDC179, ANOS2P, RIOX1, RP11-206L10.8, ENPP7P1, PRIM2, RP11-885B4.2, RP1-302G2.5, RP11-15H20.8, CASP8AP2, PGBD4P3, CTD-2547E10.6, CTD-2313N18.7, RP3-465N24.5, RP11-128B16.5, WASHC2FP, ERICH6, ZNF550, AC092835.2, RP11-303G3.6,
FUT4, MRPS31P4, ZNF518A, CDIPTOSP, RP11-123K3.4, DEFB109B, RP11-508N22.9, ZNF512, CFAP99, BMS1P7, RNASE11, RP1-172N19.1, TDH, LRRC77P, PGAM2, AC007228.8, HMGB3P20, CSNK1G1, RPL23AP53, FIGNL2, STPG4, CEP164P1, ARMH4, HCG22, TRIM26BP,
ZC3H10, RP11-475I24.9, RP11-343C2.9, SPDYE18, THTPA, WASHC2EP, TTC36, NBPF5P, AC005779.2, IDSP1, CD99P1, PFN1P4, WEE2, RP11-402G3.5, LIAT1, KIZ, RP11-192I24.1, AC130709.1, VPS11, TSSK1B, UBE2Q2P2, RP11-643G16.4, LA16C-306E5.2, GS1-259H13.13, SSUH2,
DCP1A, HSFY2, RP11-69A21.2, NBPF1, FGF11, ALG1L2, RP11-392E22.5, SUGT1P1, TRIM17, TEX21P, ANKRD18CP, TRPC5OS, TRGV1, AC068279.3, FAM236A, SLC71A3P, CTB-161M19.2, RP11-111F5.5, RPL7P42, RFX4, RP11-141C7.2, AC009120.3, AC131097.4, LINC00680, BMS1P4,
RP11-204M4.2, TRGV2, CHFR, H2BC1, RP11-73B2.6, RP4-614O4.11, RP11-346J10.2, SMURF2P1, RP11-141C7.5, SMIM2, NOL12, ZNF154, CHMP4A, AL450992.6, BMS1P3, SUZ12P1, RPSAP41, SPNS1, OR7E126P, RP11-27I1.4, RP1-283E3.4, RP11-795F19.5, ANTXRL, RP11-343C2.7, RP5-937E21.8,
AC007875.2, POLR1HASP, GAPDHS, RP11-43F13.1, PFN1P8, NKAPP1, AP000304.12, CSPG4P11, PDZK1P1, PPP1R2B, PDXDC2P, RP3-511B24.5, RP11-505K9.4, RP4-533D7.3, RP11-252A24.2, RP11-402G3.3, TPTE, AC096579.13, SHQ1, PARG, GNRHR, CATSPERZ, RP11-453E17.3, ENPP7P4, RP11-106M3.2,
CXorf51B, RP11-84A14.6, RP11-6B6.3, BCORP1, BBOF1, RP11-248C1.3, DEFB109D, UBE2Q2P1, PAGE2B, ADAM6, ZBTB45P1, FADD, CTD-2666L21.1, MRPL35P3, RP11-551L14.8, RP11-382B18.5, HCG27, ZFP90, AC006116.20, GOLGA8M, FER1L5, AP002884.2, ZNF337, TUBA3C, TUBA3E,
OR7E47P, STARD5, ZNF345, RP13-726E6.2, SPTLC1P1, CH17-478G19.2, RP3-370M22.8, NR2E3, SAPCD1, RP11-15B24.3, TMEM265, KIF27, CSPG4P10, ESRRAP2, RP11-574E24.3, PPP1R2, CCL27, CST13P, SERGEF, OFD1P6Y, MRPL46, ZNF596, STRIP1, ATE1OSP, CCDC150P1,
SUGT1P3, EIF4ENIF1, ANKRD20A5P, ZNF839, MS4A15, AC093642.5, ERVK3-1, OBI1, AC090958.5, UBE2Q2P11, RASA4DP, HAUS5, C16orf82, RP11-262H14.11, BMS1, RP11-451G4.2, IFT70B, NUPR2, RP11-6L6.2, MDP1, FDPSP7, ADPRHL1, RP1-37E16.12, RNY4P13, GS1-600G8.4,
RP11-690I21.3, PLA2G15, GPR79P, RP5-1065J22.4, EMG1, POM121L9P, KIF28P, PIGBOS1, TSGA10IP, SFTA3, RP11-645C24.4, C20orf204, PAIP2, RP13-33H18.1, RP11-763B22.3, XX-FW81066F1.2, FAM86FP, ADAM7, JRK, RP11-407P15.1, TUBA1B, ZNF705A, PPP2R2D, AC010547.9, AC010980.2,
GFOD3P, INCA1, RP11-100G15.12, ACYP2, PRPF18, AC213203.1, AF011889.5, ANKRD62P1, POLDIP2, RP11-322N21.2, RP11-274B21.13, ATG101, AC008132.13, LRRC37BP1, DET1, CT62, SRP54-AS1, PARP4P3, DNAAF4, RP11-295P9.13, NEURL4, PFN1P3, RPS21P4, ALX3, GLUD1P6,
RP11-756A22.7, RP11-301M17.1, PSPC1P1, AC016582.2, GHRL, AC004381.8, RP11-986G18.3, SVIL2P, AC243587.1, HMGN2P5, H1-12P, PDPK1, GLUD1P2, BEND3P1, R3HDM2, RP11-495P10.10, MYH7, RPL23AP87, CCDC200, EEF1DP2, RP11-119D9.4, CAPN3, TRDJ2, TMEM102, CCDC180

Transcription factor: ZNF718 (zinc finger protein 718)
